microRNA set: negative regulation of MHC class I biosynthetic process (GO:0045344)
Species: Homo sapiens
Database: miEAA, GO Annotations indirect mature

microRNAs (22):
hsa-miR-374b-5p, hsa-miR-520c-5p, hsa-miR-4531, hsa-miR-4694-3p, hsa-miR-519a-5p, hsa-miR-518d-5p, hsa-miR-519c-5p, hsa-miR-6838-3p, hsa-miR-8067, hsa-miR-4777-5p, hsa-miR-545-5p, hsa-miR-6508-5p, hsa-miR-522-5p, hsa-miR-518f-5p, hsa-miR-6507-3p, hsa-miR-519b-5p, hsa-miR-4434, hsa-miR-4516, hsa-miR-526a-5p, hsa-miR-5703, hsa-miR-523-5p, hsa-miR-518e-5p
